Cavenderia fasciculata: curated Gene Ontology annotations
Source: UniProt-GOA
Evidence codes: EXP inferred from experiment

(2S,3R,6S,9S)-(-)-protoillud-7-ene synthase activity (molecular function, GO:0061923)
- TPS1 (Terpene synthase 1): enables, EXP PMID:30254228
